Organism: Homo sapiens
Source: Harmonizome dataset HuBMAP ASCT+B Annotations
Set type: cell type
Association: gene-cell type associations from curated genetic association studies
Measurement: association by various assays and literature curation

Genes (11):
- BCL11B (BCL11 transcription factor B)
- GATA3 (GATA binding protein 3)
- CD3E (CD3 epsilon subunit of T-cell receptor complex)
- CD5 (CD5 molecule)
- DNTT (DNA nucleotidylexotransferase)
- CD7 (CD7 molecule)
- MME (membrane metalloendopeptidase)
- TCF7 (transcription factor 7)
- RAG2 (recombination activating 2)
- PTCRA (pre T cell antigen receptor alpha)
- CD1A (CD1a molecule)

Set: Thoracic thymus_CT1_double negative thymocyte 4
Link: http://purl.obolibrary.org/obo/CL_0009083
